lissencephaly 10
Mus musculus, Alliance of Genome Resources disease annotations

A lissencephaly characterized by variably delayed development, mildly to moderately impaired intellectual development and language delay, seizures, brain features consistent with neuronal migration defects that has material basis in heterozygous mutation in the CEP85L gene on chromosome 6q22.31.

Identifier: DOID:0112229
Synonyms: CEP85L-RELATED CONDITION; LIS10
Parent terms: is a lissencephaly; is a autosomal dominant disease
Evidence codes: IEA electronic annotation

Associated genes (1):
- Cep85l (centrosomal protein 85-like): implicated via orthology, IEA based on CEP85L (Hsa)
